Organism: Homo sapiens
Source: Orphanet rare diseases and associated genes

Associated genes (2):
- VPS53 (VPS53 subunit of GARP complex): disease-causing germline mutation(s), PMID:24577744
- SEPSECS (Sep (O-phosphoserine) tRNA:Sec (selenocysteine) tRNA synthase): disease-causing germline mutation(s), PMID:20920667

Disease: Progressive cerebello-cerebral atrophy
A rare genetic neurological disorder characterized by postnatal onset of severe global developmental delay, profound mental retardation, progressive microcephaly, progressive spasticity evolving into spastic quadriplegia with joint contractures, generalized seizures, and irritability. Severe choreoathetosis and dysmorphic features are absent. Brain imaging shows progressive cerebellar atrophy followed by cerebral atrophy affecting both white and grey matter, but no pontine involvement.
Identifier: ORPHA:247198
Parent terms: is a Other syndrome with a central nervous system malformation as a major feature; is a Genetic syndrome with a central nervous system malformation as a major feature
